# Wnt signaling pathway, calcium modulating pathway

Organism: Xenopus laevis
Source: Gene Ontology annotations
Aspect: biological process
Evidence codes: ISO sequence orthology

A type of non-canonical Wnt signaling in which Wnt binding to its receptor on the surface of a target cell leads to an increase in intracellular calcium and activation of protein kinase C (PKC).

Genes annotated directly (1):
- fzd4.S (frizzled class receptor 4 S homeolog): acts upstream of or within, ISO PMID:11044615

Identifier: GO:0007223
Synonyms: Wnt receptor signaling pathway, calcium modulating pathway; Wnt-activated signaling pathway, calcium modulating pathway
Parent terms: is a non-canonical Wnt signaling pathway
